accumbens nucleus, shell domain
Mus musculus, Enrichr library Allen Brain Atlas

Set type: genes expressed above or below the brain average in a brain structure
Resource: http://www.brain-map.org/

Up-regulated or higher (301):
Abcc6, Ablim2, Adam12, Adamts18, Adcy5, Adora2a, Akap1, Alcam, Aldh1b1, Arhgap10, Arid3b, Armc8, Arpc1a, Arx, ATP5J2-PTCD1, Bbs10, Bcl11b, Bcr, Bhlhb9, Bpifa1, C11ORF96, C14ORF80, C16ORF46, C17ORF58, C1qtnf3,
C20ORF195, C2cd2l, C2ORF44, C9ORF135, Ca11, Ca12, Hpca, Cacna2d3, Cpb1, Carhsp1, Cartpt, Cbr3, Ccm2, Ccs, Cd1d1, Cd4, Cdhr3, Cdk18, Cdo1, Cebpe, Cep63, Chmp1b, Chmp2a, Chn2, Chrm4,
Chrna2, Chst15, Chuk, Cinp, Clip4, Cnot6l, Cntnap2, Cntrob, Col2a1, Col4a2, Col6a1, Col9a2, Cpne5, Crisp2, Cryba4, Crybg3, Cxadr, Cxcr4, Cyb561d1, CYP3A7, Cyria, Dct, Ddx5, Depdc7, Derl3,
Dgkb, Dguok, Drd1, Drd2, Drd3, Dyrk1b, Efhc2, Elmod1, Eno4, Entpd1, Erlin1, Ets2, Exosc5, Fig4, Filip1, Flrt3, Foxm1, Gabrg3, Galnt13, Galnt4, Gan, Gata2, Glce, Gnal, Gnao1,
Gnb4, Gng7, Gnpda2, Gpank1, Gpbp1l1, Gpr149, Gpr6, Gpr83, Gpr88, Gprin3, Grk1, Grm3, Gtf2h1, Gtf3c1, Gtf3c6, Gucy1a1, Heatr1, Hes1, Hoxa10, Htr2a, Hyal2, Ift74, Inf2, Ipo13, Isl1,
Isyna1, Ivns1abp, Kazn, Kcna4, Kcna5, Kcnab1, Kcnip2, Kcnj2, Kcnk2, Kcnq5, Kdm3a, Kdm5a, KIAA1462, Kiss1r, Klhl10, Klhl7, Kpna7, Krt15, Lilrb4a, Lin7a, Lingo3, Lipt1, LOC646862, Lpl, Lrrc63,
Lrrn3, Lypd1, Mbip, Mchr1, Mcm3ap, Meis2, MGC50722, Mmp7, Mn1, Msl3, Nab1, Neto1, Ngef, Noc2l, Nr2c1, Nrg2, Nt5dc1, Ntaq1, Nup93, OR1I1, Or5a1, Osbpl8, Otof, Otulinl, Pard3,
Pcdhb12, Pcdhga9, Pde10a, Pde4b, Pde7b, Pdgfc, Pdyn, Peli1, Penk, Phactr1, Phf2, Phka1, Phlda1, Pik3c2b, Pik3cg, Pitpnm2, Piwil2, Pkp4, Plekha5, Plin1, Plp2, Pnma2, Pon3, Pou3f4, Ppp1r1b,
Ppp1r2, Ppp1r3c, Ppp1r7, Ppp1r9a, Ppp2r2a, Pptc7, Prkar2b, Prkch, Prkd1, Pstpip2, Ptges, Ptpn5, Ptprg, Pttg1ip, Rab40b, Rap1gap, Rap2b, Rarb, Rasd2, Rasgrp2, Rbck1, Rcvrn, Rem2, Rgs2, Rgs9,
Ric8b, Rnasel, Robo1, Rps6ka2, Rps6ka5, Rraga, Rtl3, S100pbp, Samd12, Scmh1, Scn10a, Sema5b, Serpina9, Sertad4, Sgcz, Sgo2a, Sh2d5, Shkbp1, Sigirr, Slc24a4, Slc26a3, Slc41a1, Smad4, Smarcd3, Smg5,
Smpd3, Sntg2, Snx25, Son, Sox8, Spata13, Spock3, Spry2, Ssbp4, Stard5, Strn, Styxl2, Sytl5, Tac1, Tacr1, Tbc1d10c, Tbc1d16, Tbc1d8, Tbx2, Tcerg1l, Tcf3, Tead4, Tesc, Tex22, Tll2,
Tmem88, Tmtc2, Tnfrsf13c, Tomm70a, Tox4, Traip, Trhr, Trps1, Tsc22d1, Tsn, Upb1, Usp28, Usp50, Utrn, Wbp1, Wdr17, Wfs1, Wnt16, Wnt2, Wnt7b, Xpc, Ybx1, Ypel2, Zfr, ZNF839,
Zswim6

Down-regulated or lower (300):
A1bg, Acadl, Ace, Acox2, Acsm4, Adipor2, Adprhl1, Ak8, Apba1, Arap1, Artn, Asah2, Ascc3, Atmin, Atp13a4, Atp1a4, Atp7a, Atp9b, Bdh2, Bend6, C10ORF11, C12ORF29, C12ORF66, C16ORF70, C2cd2,
C5ar1, C7ORF49, C7ORF55, Carmil2, Casp8, Ccdc68, Ccdc82, Cd40, Cd83, Cda, Cdh20, Cdh22, Cdh26, Celsr1, Chchd5, Chchd7, Chdh, Chst8, Cib1, Cisd3, Clasp1, Clk3, Coq3, Crot, Cryba1,
Crybb2, Crygc, Csad, Cstb, Cubn, Cybrd1, Cyp2s1, Dand5, Dixdc1, Dnai7, Dscam, Dsn1, Dynlt5, Eci1, Edem3, Efemp1, Efhd2, Eif2ak1, Eif2b3, Eif4b, Elovl1, Emb, Eml4, Epha1, Ephb2,
Ephb3, F2r, Fam149a, Fam185a, Fam89a, Fanci, Far2, Fastkd1, Fbln1, Fbln5, Fbn2, Fbxl9, Fbxo16, Fbxw8, Fgf4, Fggy, Fkbp7, Flnb, Fntb, Foxo4, Frmpd1, Fsd1l, Fstl3, Fzd9, G6pc3,
Gale, Gcgr, Ggct, Gigyf2, Gjb6, Glb1, Glrx5, Glud1, Golt1a, Gpkow, Gpn1, Gpr84, Gpsm3, Greb1, Grsf1, Gsdma, Gtpbp8, Gzmk, H2aj, Hdac1, Hecw1, Hes2, Hfe, Hoxc11, Htr2b,
Htra2, Ifi204, Il12a, Il17re, Il4ra, Inpp5e, Irak4, Irx1, Itga1, Itpkb, Kcnj10, Kcnn1, Kcnrg, Kdm4c, KIAA1407, KIAA1522, KIAA2022, Kif13b, Klb, Klhdc10, Krt27, Lamtor2, Ldhd, Lepr, Lig3,
Lim2, Lmx1a, LOC100652824, LOC102723899, Lrig2, Lrrcc1, Lsamp, Lyrm1, M6pr, Magee2, Map3k6, Gck, Mapk13, Mapkapk2, Mast1, Matn3, Mbd1, Met, Mmaa, Mgat2, Mpp4, Mrpl47, Mrps2, Mrps34, Mrrf,
Mtbp, Mtpap, Myo7a, Naa50, Ncapd2, Ncor2, Nrf1, Nif3l1, Nmnat1, Nol10, Nqo2, Nsrp1, Nudt22, Nudt5, Odf2, Ofd1, Or52j3, Ovch2, Pafah1b3, Pappa2, Pcdhb6, Pdcd2, Pfkfb1, Pgap6, Pias3,
Pigg, Pim3, Pklr, Pla2g7, Plcxd2, Plg, Pnpla3, Poglut1, Poli, Pon2, Pparg, Prdx1, Prdx4, Prkaa1, Prr5l, Prss56, Psd4, Ptgis, Ptpmt1, Ptprcap, Tns1, Rab37, Rab38, Rbm11, Rdm1,
Recql4, Rimklb, Rnase6, Rnaseh1, Rnaseh2b, Rora, Rpgrip1l, Rragb, Rtp4, S100a13, Samd11, Sash1, Cd36, Scel, Scrn3, Sec11c, Sele, Sgms2, Sh2b2, Shox2, Slc16a6, Slc22a8, Slc26a9, Soat2, Socs4,
Sox21, Spa17, Spg11, Spin4, Spink8, Sri, Sstr5, Stard10, Stk39, Stoml2, Taf12, Taf6l, Tbc1d1, Tbc1d25, Tcaf2, Tdp2, Tlr1, Tmem150c, Tmem154, Tmem167, Tmprss11e, Tnfsf18, Tns2, Tpcn1, Trappc3,
Tsen2, Ttn, Tulp4, Txlng, Uba3, Ubxn11, UGT1A4, Unc119b, Uncx, Urb2, Vamp1, Vps13a, Wfdc8, Xpo4, Yars1, Yeats2, Yif1b, Zdhhc12, Zfp512, Zfp609, Zkscan6, Zmat3, ZNF175, ZNF665, Znhit6
